Organism: Mus musculus
Source: Rat Genome Database disease ontology annotations
Evidence codes: IEP expression pattern; ISO sequence orthology

Genes annotated directly (12):
- Adamts5 (ADAM metallopeptidase with thrombospondin type 1 motif 5): ISO PMID:18830934 | severity, IEP PMID:24316289
- Becn1 (beclin 1, autophagy related): ISO PMID:23386193
- Comt (catechol-O-methyltransferase): ISO from CTD PMID:25218601
- Dock1 (dedicator of cytokinesis 1): ISO from ClinVar PMID:25741868
- Grk5 (G protein-coupled receptor kinase 5): ISO PMID:22074755
- Gstm1 (glutathione S-transferase, mu 1): susceptibility, ISO PMID:21615938
- Hif1a (hypoxia inducible factor 1, alpha subunit): ISO PMID:20171183
- Map1lc3a (microtubule-associated protein 1 light chain 3 alpha): ISO PMID:23386193
- Map4k3 (mitogen-activated protein kinase kinase kinase kinase 3): ISO PMID:23386193
- Mtor (mechanistic target of rapamycin kinase): ISO PMID:23386193
- Mtrr (5-methyltetrahydrofolate-homocysteine methyltransferase reductase): susceptibility, ISO PMID:21615938
- Tnf (tumor necrosis factor): severity, ISO PMID:10800908

Further genes annotated to more specific terms (12):
Atf6 Casp12 Ddit3 Dll4 Eif2ak3 Ern1 Fas Fcgr4 Hspa5 Map1lc3b Rps6 Runx2

Disease: Temporomandibular Joint Disorders
A variety of conditions affecting the anatomic and functional characteristics of the temporomandibular joint. Factors contributing to the complexity of temporomandibular diseases are its relation to dentition and mastication and the symptomatic effects in other areas which account for referred pain to the joint and the difficulties in applying traditional diagnostic procedures to temporomandibular joint pathology where tissue is rarely obtained and x-rays are often inadequate or nonspecific. Common diseases are developmental abnormalities, trauma, subluxation, luxation, arthritis, and neoplasia. (From Thoma's Oral Pathology, 6th ed, pp577-600)
Identifier: DOID:9006281
Synonyms: Temporomandibular Disorder; Temporomandibular Disorders; Temporomandibular Joint Disease; Temporomandibular Joint Diseases; Temporomandibular Joint Disorder; TMJ Disease
Parent terms: is a arthropathy; is a Stomatognathic Diseases; is a Craniomandibular Disorders
Child terms with annotated genes: Temporomandibular Joint Osteoarthritis (11); Temporomandibular Joint Dysfunction Syndrome (1); Temporomandibular Ankylosis (1)
